Gene list: Cardiac Progenitor cell:Undefined
Species: Homo sapiens
Database: Enrichr library CellMarker Augmented 2021
Set type: marker genes of a cell type
Resource: http://biocc.hrbmu.edu.cn/CellMarker/

Genes (101):
ENPP2, ASXL3, PDZRN4, BGN, CALCRL, KL, HEPH, C1QC, RNF180, EPB41L3, LYVE1, EDNRB, MXRA5, CDH11, FRZB, PLXDC2, COL1A2, GJA4, TMEM132C, C7, CXCL12, PDGFRA, C1QB, SEMA6D, DCN,
TMEM176A, RNASE1, ADAMTS9, TMEM176B, KCNT2, SEMA5A, ADGRL4, RASSF4, RGS7BP, TEK, HECW2, SPARC, ACVRL1, PREX2, PRKG1, RAMP3, ADGRF5, FXYD6, CDH5, CYP27A1, PLVAP, PCDH17, GJA5, SYNPO2, PRUNE2,
C1QA, LAMA2, CYYR1, FHL5, ITGA9, RASL12, PTPRD, PDGFRB, RGS5, GRIN2A, RCAN2, C1QTNF5, A2M, APLNR, KCTD12, RUNX1T1, FLT1, CLEC14A, SGIP1, SULF1, TNS1, VCAN, RGL1, FGD5, ARHGEF15,
LDB2, ECSCR, KDR, FREM1, NRXN1, VWF, NID1, CASR, VCAM1, CNTN4, CACNA1C, AQP1, GRIA3, SPARCL1, ZNF385D, POSTN, KCNA5, TCF4, SERPING1, SHROOM4, SLC8A1, MRC1, LRRC32, ADAMTS5, THSD7A,
DAAM2
